Organism: Homo sapiens
Source: miEAA, miRTarBase mature

microRNAs (15):
- hsa-miR-186-5p
- hsa-miR-124-3p
- hsa-miR-1296-5p
- hsa-miR-16-5p
- hsa-miR-4504
- hsa-miR-5010-3p
- hsa-miR-4797-5p
- hsa-miR-542-3p
- hsa-miR-1-3p
- hsa-miR-133a-3p
- hsa-miR-6867-5p
- hsa-miR-574-5p
- hsa-miR-196a-5p
- hsa-miR-147a
- hsa-miR-6818-5p

microRNA set: PNP
